# actomyosin structure organization

Organism: Saccharomyces cerevisiae S288C
Source: Gene Ontology annotations
Aspect: biological process
Evidence codes: IBA biological aspect of ancestor

A process that is carried out at the cellular level which results in the assembly, arrangement of constituent parts, or disassembly of cytoskeletal structures containing both actin and myosin or paramyosin. The myosin may be organized into filaments.

Genes annotated directly (1):
- MLC2 (Mlc2p): involved in, IBA

Further genes annotated to more specific terms (17):
SHS1, HOF1, TPM1, RVS167, SPR28, BNR1, CDC11, MYO1, IQG1, ZIP1, PFY1, CHS2, ACT1, MLC1, BNI1, CDC12, TPM2

Identifier: GO:0031032
Synonyms: actomyosin organization; actomyosin structure organisation
Parent terms: is a actin cytoskeleton organization
Child terms with annotated genes: actomyosin contractile ring organization (18)
